Organism: Homo sapiens
Source: GenCC gene-disease validity submissions

Genes (1):
- ATP2A2 (ATPase sarcoplasmic/endoplasmic reticulum Ca2+ transporting 2): definitive (autosomal dominant, Illumina) PMID:10080178 PMID:10441324; strong (autosomal dominant, Labcorp Genetics (formerly Invitae)) PMID:10080178 PMID:10441324; supportive (autosomal dominant, Orphanet) PMID:22909361 PMID:23356892

Disease: Darier disease
Identifier: MONDO:0007417
